K48-linked polyubiquitin modification-dependent protein binding
Bos taurus, Gene Ontology annotations

Binding to a protein upon poly-ubiquitination formed by linkages between lysine residues at position 48 in the target protein.

Identifier: GO:0036435
Parent terms: is a polyubiquitin modification-dependent protein binding
Aspect: molecular function
Evidence codes: IBA biological aspect of ancestor; IEA electronic annotation; ISS sequence or structural similarity

Genes annotated directly (4):
- MINDY1 (MINDY lysine 48 deubiquitinase 1): enables, IEA; ISS
- MINDY2 (MINDY lysine 48 deubiquitinase 2): enables, IEA; ISS
- RNF31 (ring finger protein 31): enables, IBA
- UBXN1 (UBX domain protein 1): enables, IBA; IEA

Genes annotated directly: enables, IEA (4):
IKBKE, UBQLN4, UFD1, VCP
